Phenotype: abnormal actin cytoskeleton morphology
Species: Rattus norvegicus
Database: Rat Genome Database, Mammalian Phenotype annotations
Description: any anomaly in the structure of the part of the cytoskeleton (the internal framework of a cell) composed of actin and associated proteins
Identifier: MP:0020849
Parent terms: is a abnormal cell cytoskeleton morphology

Genes whose perturbation gives this phenotype (1):
- Add3 (adducin 3): PMID:32029431
